GO term: negative regulation of dendrite development
Species: Canis lupus familiaris
Database: Gene Ontology annotations
Description: Any process that stops, prevents, or reduces the frequency, rate or extent of dendrite development.
Identifier: GO:2000171
Parent terms: is a negative regulation of neuron projection development; is a regulation of dendrite development; is a negative regulation of developmental process
Regulates: negatively regulates dendrite development
Aspect: biological process
Evidence codes: IBA biological aspect of ancestor; IEA electronic annotation

Genes annotated directly (3):
- BCL11A (BCL11 transcription factor A): involved in, IBA; IEA
- KIAA0319 (KIAA0319): involved in, IEA
- ZNF296 (zinc finger protein 296): involved in, IEA
